Organism: Homo sapiens
Source: Harmonizome dataset CTD Gene-Disease Associations
Set type: disease
Association: gene-disease associations by manual literature curation
Measurement: association by literature curation

Genes (100):
HSPA5, PON1, ETV6, ABCB1, BCL2, PARP1, BAX, CASP3, TOP2A, H2AX, RAD51, CDKN1A, CASP8, TP53, GSTM1, ATM, MYC, AKT1, BCL2L1, GSTP1, GADD45A, RELA, ABCC1, CASP9, TNFRSF10B,
HBB, HIF1A, FAS, TFAP2A, ABCG2, JUN, KLF6, TNF, BBC3, APEX1, TNFSF9, VDR, AXL, TFPI, H1-2, ERBB2, CHEK1, CASP7, CD44, TAP1, CDKN1B, TYMS, NQO1, PPARG, MT1A,
FYN, SERPINE1, CDKN2A, ALDH3A1, PTEN, VEGFA, GJA1, STAT1, CCND1, VIM, SOD2, ERCC1, CITED2, EGFR, GSTA1, BID, PTGS2, BSCL2, PELI1, SPARC, XRCC6, FOS, CASP2, CA12, RUNX3,
EPO, APAF1, THBS1, DUSP2, STOM, CDK1, ARL6IP5, SRGN, BIRC2, TP53I3, NBN, CYP3A5, TXNIP, PIGA, CCND3, RRM2B, CHEK2, BRCA1, BAK1, BTG3, F3, CXCR4, PROCR, XPC, CRABP2

Gene set: Hematologic Neoplasms
Link: http://ctdbase.org/detail.go?type=disease&acc=MESH:D019337
